negative regulation of flagellated sperm motility
Rattus norvegicus, Gene Ontology annotations

Any process that stops, prevents or reduces the frequency, rate or extent of flagellated sperm motility.

Identifier: GO:1901318
Parent terms: is a negative regulation of cilium movement; is a regulation of flagellated sperm motility; is a negative regulation of cilium-dependent cell motility; is a negative regulation of reproductive process
Regulates: negatively regulates flagellated sperm motility
Aspect: biological process
Evidence codes: IBA biological aspect of ancestor; IDA direct assay; IEA electronic annotation; ISO sequence orthology

Genes annotated directly (5):
- Eppin (epididymal peptidase inhibitor): involved in, IBA; IEA; ISO
- Rgn (regucalcin): involved in, IDA PMID:23615721
- Semg1 (semenogelin 1): involved in, ISO
- Svs3a (seminal vesicle secretory protein 3A): involved in, IEA
- Svs3b (seminal vesicle secretory protein 3B): involved in, IEA
